CCT3 (Homo sapiens): relations recorded in curated interaction databases

CCT3 interacts with AAR2 (BioGRID) [PMID 28515276]; ABHD17A (BioGRID) [PMID 33961781]; ACACA (BioGRID) [PMID 22863883]; ACE2 (BioGRID) [PMID 36057605]; ACLY (BioGRID) [PMID 35831314]; ACOT7 (BioGRID) [PMID 35008187]; ACTB (IntAct/BioGRID/HPRD) [PMID 11532003, 26496610, 35271311]; ACTBL2 (IntAct/BioGRID) [PMID 28514442]; ACTC1 (BioGRID) [PMID 30890647]; ACTG1 (BioGRID) [PMID 35271311]; ACTL6A (IntAct/BioGRID) [PMID 26186194, 28514442]; ACTR1A (BioGRID) [PMID 33961781, 34079125]; ACTR1B (IntAct/BioGRID) [PMID 26186194, 28514442, 33961781]; ACTR2 (IntAct/BioGRID) [PMID 26496610, 34079125]; ACTR3 (IntAct/BioGRID) [PMID 28514442, 33961781]; ACTR3B (IntAct/BioGRID) [PMID 28514442, 33961781]; ACTRT1 (BioGRID) [PMID 33961781]; ACTRT2 (BioGRID) [PMID 33961781]; ADSL (BioGRID) [PMID 35831314]; AGBL4 (BioGRID) [PMID 33961781]; AGO3 (IntAct/BioGRID) [PMID 19167051]; AGR2 (BioGRID) [PMID 30575818]; AHCY (IntAct/BioGRID) [PMID 28877994, 35831314]; AHSA1 (BioGRID) [PMID 26693507]; AIMP2 (BioGRID) [PMID 35546148].
CCT3 interacts with AKT1 (IntAct/BioGRID) [PMID 31980649]; ALKBH8 (IntAct) [PMID 20308323]; AMBRA1 (BioGRID) [PMID 25499913]; ANG (IntAct) [PMID 28777577]; ANGPTL7 (BioGRID) [PMID 33961781]; ANK3 (IntAct/BioGRID) [PMID 30021884]; ANLN (BioGRID) [PMID 31586073]; ARAF (IntAct/BioGRID) [PMID 31980649]; ARF1 (DIP/BioGRID) [PMID 21572988, 26344197]; ARHGAP24 (BioGRID) [PMID 36168627]; ARL10 (BioGRID) [PMID 35844135]; ARL5A (BioGRID) [PMID 35844135]; ARL8B (BioGRID) [PMID 35844135]; ARMC6 (IntAct/BioGRID) [PMID 26496610]; ASXL1 (BioGRID) [PMID 36180891]; ASXL2 (BioGRID) [PMID 36180891]; ASXL3 (BioGRID) [PMID 36180891]; ATF1 (BioGRID) [PMID 25192599]; ATF2 (IntAct/BioGRID) [PMID 22304920]; ATG16L1 (IntAct/BioGRID) [PMID 20562859, 30196744]; ATP1A1 (BioGRID) [PMID 35681168]; ATP6V1B1 (BioGRID) [PMID 33961781]; ATXN3 (BioGRID) [PMID 30455355]; AURKB (BioGRID) [PMID 31586073]; B9D1 (IntAct/BioGRID) [PMID 26638075].
CCT3 interacts with BAG1 (BioGRID) [PMID 34428256]; BAG5 (BioGRID) [PMID 32850835]; BAP1 (BioGRID) [PMID 35446349]; BBS1 (DIP) [PMID 20080638]; BBS10 (IntAct/DIP) [PMID 20080638]; BBS12 (IntAct/DIP) [PMID 20080638]; BBS2 (DIP) [PMID 20080638]; BBS4 (DIP) [PMID 20080638]; BBS5 (DIP) [PMID 20080638]; BBS7 (IntAct/DIP) [PMID 20080638]; BBS9 (DIP) [PMID 20080638]; BCL6 (BioGRID) [PMID 35008187]; BGLT3 (BioGRID) [PMID 32347575]; BIRC3 (BioGRID) [PMID 30948266]; BLK (IntAct/BioGRID) [PMID 32707033]; BMI1 (IntAct/BioGRID) [PMID 24457600, 34316702]; BMX (IntAct/BioGRID) [PMID 31980649]; BRCA1 (BioGRID) [PMID 26831064]; BRD4 (BioGRID) [PMID 31239290, 32416067]; BTF3 (BioGRID) [PMID 33644029]; BTRC (BioGRID) [PMID 25900982, 36199071]; BUB3 (IntAct/BioGRID) [PMID 28514442, 33961781]; BUD31 (IntAct/BioGRID) [PMID 28298427]; C11orf54 (IntAct/BioGRID) [PMID 28514442]; C1orf127 (IntAct/BioGRID) [PMID 28514442, 33961781].
CCT3 interacts with CAD (BioGRID) [PMID 26344197]; CAMKMT (BioGRID) [PMID 23349634]; CANX (BioGRID) [PMID 26344197]; CAPZB (BioGRID) [PMID 35271311]; CARS1 (BioGRID) [PMID 35831314]; CBX1 (IntAct/BioGRID) [PMID 27705803]; CCDC8 (DIP/BioGRID) [PMID 21572988, 24711643]; CCNC (IntAct) [PMID 19047373]; CCND1 (BioGRID) [PMID 21654808]; CCNF (BioGRID) [PMID 33729478, 36114006]; CCT2 (IntAct/DIP/BioGRID/HPRD) [PMID 7953530, 11532003, 19047373, 20080638, 21572988, 22863883 and 7 more]; CCT4 (IntAct/DIP/BioGRID/HPRD) [PMID 7953530, 11532003, 19047373, 20080638, 22863883, 22939629 and 6 more]; CCT5 (IntAct/DIP/BioGRID/HPRD) [PMID 7953530, 11532003, 19047373, 20080638, 22939629, 24981860 and 5 more]; CCT6A (IntAct/DIP/BioGRID/HPRD) [PMID 11532003, 19047373, 21572988, 22863883, 22939629, 24981860 and 5 more]; CCT6B (IntAct/DIP/BioGRID) [PMID 21572988, 22939629, 26344197, 28514442, 33961781]; CCT7 (IntAct/DIP/BioGRID/HPRD) [PMID 7953530, 11532003, 19047373, 21572988, 22863883, 22939629 and 7 more]; CCT8 (IntAct/DIP/BioGRID) [PMID 19047373, 20080638, 22939629, 24981860, 26344197, 28514442 and 3 more]; CD81 (BioGRID) [PMID 23463506]; CDC20 (IntAct/BioGRID) [PMID 23443559, 25306918, 26811472, 28514442, 33961781]; CDC5L (IntAct/BioGRID) [PMID 20467437]; CDC73 (BioGRID) [PMID 27462432]; CDK11A (IntAct/BioGRID) [PMID 28514442]; CDK13 (IntAct/BioGRID) [PMID 25852190]; CDK18 (IntAct/BioGRID) [PMID 32707033]; CDK19 (IntAct) [PMID 19047373].
CCT3 interacts with CDK2 (BioGRID) [PMID 21319273]; CDK5 (IntAct/BioGRID) [PMID 23455922, 25852190, 32707033]; CDK8 (IntAct) [PMID 19047373]; CDK9 (BioGRID) [PMID 17643375]; CELA2B (BioGRID) [PMID 33961781]; CEP63 (IntAct) [PMID 35709258]; CERCAM (BioGRID) [PMID 33961781]; CETN2 (IntAct/BioGRID) [PMID 26638075]; CFAP300 (IntAct/BioGRID) [PMID 28514442]; CFTR (IntAct/BioGRID) [PMID 17110338, 29924966, 31324722, 36012204]; CIAO1 (BioGRID) [PMID 37689310]; CIC (BioGRID) [PMID 29844126]; CIT (BioGRID) [PMID 31586073]; CLTC (BioGRID) [PMID 26344197]; COP1 (IntAct/BioGRID) [PMID 16497536, 28514442, 33961781, 37689310]; COPA (BioGRID) [PMID 22863883]; CREB1 (BioGRID) [PMID 35831314]; CSAG1 (IntAct) [PMID 32761762]; CSAG2 (IntAct) [PMID 32761762]; CSAG3 (IntAct) [PMID 32761762]; CSNK2A1 (BioGRID) [PMID 35271311]; CSNK2A2 (BioGRID) [PMID 35271311]; CTSD (BioGRID) [PMID 35831314]; CTTN (IntAct) [PMID 28877994]; CTTNBP2 (IntAct/BioGRID) [PMID 18782753].
CCT3 interacts with CUL1 (DIP) [PMID 21572988]; CUL2 (DIP) [PMID 21572988]; CUL3 (IntAct/BioGRID) [PMID 21145461, 35563538]; CUL7 (DIP/BioGRID) [PMID 21572988, 24711643]; CYLD (BioGRID) [PMID 27591049, 31067453]; CYP27A1 (BioGRID) [PMID 26344197]; DAZ2 (BioGRID) [PMID 33961781]; DCAF10 (IntAct/BioGRID) [PMID 28514442]; DCAF11 (IntAct/BioGRID) [PMID 28514442, 33961781, 37689310]; DCAF12 (IntAct/BioGRID) [PMID 28514442, 33961781]; DCAF12L2 (IntAct/BioGRID) [PMID 28514442]; DCAF13 (IntAct/BioGRID) [PMID 28514442, 33961781]; DCAF4 (IntAct/BioGRID) [PMID 28514442, 33961781, 37689310]; DCAF4L1 (BioGRID) [PMID 33961781]; DCAF5 (IntAct/BioGRID) [PMID 26186194, 28514442, 33961781]; DCAF7 (IntAct/BioGRID) [PMID 25342745, 27705803, 28514442, 33961781, 37689310]; DCAF8 (IntAct/BioGRID) [PMID 28514442, 33961781]; DDB2 (IntAct/BioGRID) [PMID 26186194, 26496610, 33961781]; DDI2 (BioGRID) [PMID 27114451]; DDRGK1 (BioGRID) [PMID 32807901]; DDX39B (BioGRID) [PMID 35973989]; DDX5 (BioGRID) [PMID 35831314]; DEPDC5 (IntAct/BioGRID) [PMID 32296183]; DIPK2A (IntAct) [PMID 29666759]; DNAAF10 (IntAct/BioGRID) [PMID 26186194, 28514442, 28561026].
CCT3 interacts with DNAI2 (IntAct/BioGRID) [PMID 28514442, 33961781]; DNAJA1 (BioGRID) [PMID 26344197]; DNAJA4 (BioGRID) [PMID 26344197]; DNAJC13 (IntAct/BioGRID) [PMID 30021884]; DNAJC7 (IntAct/BioGRID) [PMID 26496610]; DOCK5 (IntAct) [PMID 19156129]; DTL (IntAct/BioGRID) [PMID 28514442, 33961781]; DUX4 (BioGRID) [PMID 26816005]; DUX4L9 (BioGRID) [PMID 26816005]; DYNC1I2 (BioGRID) [PMID 34079125]; DYNC1LI1 (BioGRID) [PMID 35831314]; DYNC2I2 (IntAct/BioGRID) [PMID 28514442]; EED (IntAct/BioGRID) [PMID 27705803, 30021884]; EEF1AKMT3 (BioGRID) [PMID 23349634]; EEF1G (BioGRID) [PMID 22863883]; EFTUD2 (BioGRID) [PMID 28515276]; EGLN3 (BioGRID) [PMID 26972000]; EHD2 (BioGRID) [PMID 26344197]; EHMT2 (IntAct/BioGRID) [PMID 27705803]; EIF2B2 (IntAct/BioGRID/HPRD) [PMID 16169070]; EIF3H (BioGRID) [PMID 35831314]; EIF6 (BioGRID) [PMID 34079125]; EIPR1 (IntAct/BioGRID) [PMID 26186194, 28514442, 33961781]; EPB41L2 (BioGRID) [PMID 35831314]; EPB41L4A (BioGRID) [PMID 33961781].
CCT3 interacts with EPS15 (BioGRID) [PMID 19380743]; ERBB2 (IntAct/BioGRID) [PMID 31980649]; ERCC8 (BioGRID) [PMID 29531219, 34581821, 37689310]; ERRFI1 (IntAct/BioGRID) [PMID 24189400]; ESR1 (IntAct) [PMID 25604459]; ESR2 (IntAct/BioGRID) [PMID 25604459, 29509190]; ETFA (BioGRID) [PMID 26344197]; ETFBKMT (BioGRID) [PMID 23349634]; EZH2 (BioGRID) [PMID 36517590]; FAF1 (BioGRID) [PMID 28443643]; FAM83F (BioGRID) [PMID 33961781]; FAM86B2 (BioGRID) [PMID 23349634]; FANCA (BioGRID) [PMID 14499622]; FANCD2 (BioGRID) [PMID 31180492]; FBXO42 (BioGRID) [PMID 36129980]; FBXO6 (BioGRID) [PMID 22268729]; FBXW4 (IntAct/BioGRID) [PMID 23658844, 26186194, 28514442, 33961781]; FBXW5 (BioGRID) [PMID 33961781]; FBXW7 (BioGRID) [PMID 25720964, 33658012]; FBXW8 (IntAct/DIP/BioGRID) [PMID 21572988, 28514442, 33961781]; FBXW9 (BioGRID) [PMID 33961781]; FGD5 (BioGRID) [PMID 33762435]; FGF11 (BioGRID) [PMID 28027390]; FGR (IntAct/BioGRID) [PMID 31980649]; FN1 (BioGRID) [PMID 19738201].
CCT3 interacts with FNDC11 (BioGRID) [PMID 33961781]; FOLH1B (BioGRID) [PMID 33961781]; FUS (BioGRID) [PMID 25192599]; FYCO1 (IntAct/BioGRID) [PMID 26186194, 28514442, 33961781]; FYN (IntAct/BioGRID) [PMID 32707033]; FZR1 (BioGRID) [PMID 33306668]; G3BP1 (BioGRID) [PMID 26777405]; GABARAPL1 (IntAct) [PMID 20562859]; GABARAPL2 (IntAct) [PMID 20562859]; GAN (BioGRID) [PMID 26460568]; GANAB (IntAct/BioGRID) [PMID 28514442, 33961781]; GBA1 (IntAct/BioGRID) [PMID 26496610]; GCN1 (IntAct) [PMID 19047373]; GEMIN4 (IntAct/BioGRID) [PMID 32296183]; GLUL (BioGRID) [PMID 35831314]; GNB1 (IntAct/BioGRID) [PMID 26496610, 33961781]; GNB1L (IntAct/BioGRID) [PMID 28514442, 33961781]; GNB2 (IntAct/BioGRID) [PMID 28514442, 33961781, 37689310]; GNB5 (IntAct/BioGRID) [PMID 26186194, 28514442, 33961781]; GPC1 (BioGRID) [PMID 27576135]; GRB2 (BioGRID) [PMID 19380743]; GRIPAP1 (BioGRID) [PMID 35831314]; GRWD1 (BioGRID) [PMID 29991511]; GTF2I (BioGRID) [PMID 26344197]; HAPSTR1 (BioGRID) [PMID 35776542].
CCT3 interacts with HCFC2 (IntAct/BioGRID) [PMID 28514442, 33961781]; HDAC1 (IntAct/BioGRID) [PMID 26496610, 28514442, 31980649, 33961781]; HDAC11 (IntAct/BioGRID) [PMID 23752268, 28514442]; HDAC2 (BioGRID) [PMID 30737378]; HDAC3 (IntAct/BioGRID) [PMID 23752268, 28514442, 33961781]; HDAC5 (BioGRID) [PMID 21081666]; HDAC6 (BioGRID) [PMID 23703321, 35676659]; HEXIM1 (BioGRID) [PMID 29845934]; HIF1AN (BioGRID) [PMID 26972000]; HIPK4 (IntAct/BioGRID) [PMID 32707033]; HNRNPA0 (IntAct/HPRD) [PMID 16169070]; HNRNPH3 (BioGRID) [PMID 35831314]; HSP90B1 (BioGRID) [PMID 26344197]; HSPA8 (BioGRID/HPRD) [PMID 10635329, 32687490]; HSPE1 (BioGRID) [PMID 26344197]; HUWE1 (BioGRID) [PMID 25147182]; ICAM1 (BioGRID) [PMID 23463506]; IGBP1 (IntAct/BioGRID) [PMID 16085932, 26496610]; IGSF8 (BioGRID) [PMID 23463506]; IKBKE (IntAct/BioGRID) [PMID 25852190]; ILK (IntAct/BioGRID) [PMID 23455922, 25852190, 26496610, 32707033]; INPPL1 (BioGRID) [PMID 19380743]; IRAK1 (IntAct/BioGRID) [PMID 25852190]; IRF7 (IntAct/BioGRID) [PMID 30833792]; ISG15 (BioGRID) [PMID 16009940, 33024031].
CCT3 interacts with ITFG1 (BioGRID) [PMID 25437307]; ITGA4 (BioGRID) [PMID 22623428]; ITK (IntAct/BioGRID) [PMID 32707033]; IVNS1ABP (IntAct/BioGRID) [PMID 30021884]; JAK3 (IntAct/BioGRID) [PMID 25852190]; JMJD4 (IntAct/BioGRID) [PMID 24981860, 28514442, 33961781]; JMJD7 (IntAct/BioGRID) [PMID 24981860]; JUN (IntAct) [PMID 25609649]; KAT6A (BioGRID) [PMID 36180891]; KCTD9 (BioGRID) [PMID 36055981]; KDF1 (BioGRID) [PMID 32239614]; KDM4B (IntAct/BioGRID) [PMID 24981860, 28514442, 33961781]; KIF14 (BioGRID) [PMID 31586073]; KIF21A (IntAct/BioGRID) [PMID 26496610]; KLHDC2 (IntAct/BioGRID) [PMID 28514442]; KLHDC8A (IntAct/BioGRID) [PMID 28514442, 33961781]; KLHDC8B (IntAct/BioGRID) [PMID 28514442, 33961781]; KLHL33 (IntAct/BioGRID) [PMID 28514442, 33961781]; KLHL8 (IntAct/BioGRID) [PMID 28514442, 33961781]; KPNA4 (BioGRID) [PMID 26344197]; KRT17 (BioGRID) [PMID 29859926]; L1TD1 (IntAct) [PMID 25702638]; L3MBTL2 (IntAct/BioGRID) [PMID 27705803]; LAMC1 (BioGRID) [PMID 31536960]; LARP7 (BioGRID) [PMID 29845934].
CCT3 interacts with LCK (IntAct/BioGRID) [PMID 31980649]; LDHA (BioGRID) [PMID 26344197]; LDHB (BioGRID) [PMID 26344197]; LFNG (BioGRID) [PMID 33961781]; LGALS3 (BioGRID) [PMID 24755837]; LGALS3BP (BioGRID) [PMID 23443559]; LGALS9 (BioGRID) [PMID 31995728]; LINC01554 (BioGRID) [PMID 30809309]; LNX2 (IntAct/BioGRID) [PMID 27107012]; LONP1 (BioGRID) [PMID 35831314]; LOXL2 (BioGRID) [PMID 31409639]; LOXL4 (BioGRID) [PMID 33961781]; LRRC31 (BioGRID) [PMID 33005030]; LRRC47 (BioGRID) [PMID 22863883]; LRRK1 (IntAct/BioGRID) [PMID 32707033]; LRRK2 (IntAct) [PMID 24725412, 31046837]; MAP1B (BioGRID) [PMID 35777956]; MAP1LC3A (BioGRID) [PMID 35366418]; MAP1LC3B (IntAct/BioGRID) [PMID 20562859, 35366418]; MAP1LC3C (BioGRID) [PMID 35366418]; MAP2K5 (IntAct/BioGRID) [PMID 31980649]; MAP3K1 (IntAct) [PMID 14743216]; MAP3K3 (IntAct/BioGRID) [PMID 14743216, 32707033]; MAP4K1 (IntAct/BioGRID) [PMID 32707033]; MAPK13 (IntAct/BioGRID) [PMID 19135240, 32707033].
CCT3 interacts with MAPK15 (IntAct/BioGRID) [PMID 28514442]; MAPK4 (IntAct/BioGRID) [PMID 32707033]; MAPK6 (IntAct/BioGRID) [PMID 20936779, 26972000]; MAPK8 (IntAct/BioGRID) [PMID 25852190]; MAPT (IntAct) [PMID 26269332, 35063084]; MARS1 (BioGRID) [PMID 22939629, 26344197]; MCM2 (BioGRID) [PMID 25963833]; MCM7 (BioGRID) [PMID 26344197]; MED12 (IntAct) [PMID 19047373]; MED13 (IntAct) [PMID 19047373]; MED14 (IntAct) [PMID 19047373]; MED24 (IntAct) [PMID 19047373]; MED29 (IntAct) [PMID 15175163]; MED9 (IntAct) [PMID 15175163]; MEPCE (BioGRID) [PMID 29845934]; METAP2 (IntAct/BioGRID) [PMID 28514442, 33961781]; METTL14 (IntAct/BioGRID) [PMID 29507755]; METTL18 (BioGRID) [PMID 23349634]; METTL21C (BioGRID) [PMID 23349634]; METTL23 (BioGRID) [PMID 23349634]; METTL27 (BioGRID) [PMID 33961781]; METTL3 (IntAct/BioGRID) [PMID 29507755]; METTL6 (BioGRID) [PMID 33961781]; MIB2 (BioGRID) [PMID 33961781]; MIPOL1 (IntAct/BioGRID) [PMID 25416956, 32296183].
CCT3 interacts with MKKS (IntAct/DIP) [PMID 20080638]; MKS1 (IntAct/BioGRID) [PMID 26638075]; MLST8 (IntAct/BioGRID) [PMID 28514442, 33961781]; MMACHC (BioGRID) [PMID 33961781]; MOB3C (BioGRID) [PMID 37536630]; MOB4 (IntAct/BioGRID) [PMID 18782753, 19156129]; MOSPD2 (IntAct) [PMID 29858488]; MPPED1 (BioGRID) [PMID 33961781]; MSN (BioGRID) [PMID 35831314]; MSTO1 (BioGRID) [PMID 35271311]; MYC (IntAct/BioGRID) [PMID 17314511, 29467282, 35013218, 36424410]; MYCN (BioGRID) [PMID 35013218]; MYH7B (BioGRID) [PMID 33961781]; NAA40 (BioGRID) [PMID 33916271]; NAPA (IntAct) [PMID 28877994]; NAPG (IntAct) [PMID 28877994]; NCAPD3 (IntAct) [PMID 29028794]; NDN (BioGRID) [PMID 32529326]; NEDD1 (IntAct/BioGRID) [PMID 23443559, 26496610, 33961781]; NFKB1 (IntAct) [PMID 25609649]; NFX1 (BioGRID) [PMID 31059266]; NGB (BioGRID) [PMID 31405213]; NIPSNAP1 (IntAct/BioGRID) [PMID 26496610]; NME1 (IntAct/BioGRID) [PMID 31980649]; NOL10 (IntAct/BioGRID) [PMID 28514442].
CCT3 interacts with NOS2 (BioGRID) [PMID 23438482]; NOTCH1 (IntAct/BioGRID) [PMID 23022380]; NR2C2 (BioGRID) [PMID 30463901]; NSMAF (IntAct/BioGRID) [PMID 26496610]; NTRK1 (BioGRID) [PMID 25921289]; NUP43 (BioGRID) [PMID 26912792]; NXF5 (BioGRID) [PMID 26186194]; OASL (IntAct/BioGRID) [PMID 30833792]; OBSL1 (DIP/BioGRID) [PMID 21572988, 24711643]; ODAPH (IntAct/BioGRID) [PMID 28514442]; ODF1 (IntAct/BioGRID) [PMID 28514442, 33961781]; OGT (IntAct/BioGRID) [PMID 27705803, 32994395]; OLR1 (IntAct) [PMID 24846140]; P4HA2 (IntAct/BioGRID) [PMID 28514442]; PACRG (BioGRID) [PMID 14532270]; PAFAH1B1 (BioGRID) [PMID 37689310]; PAFAH1B2 (IntAct/BioGRID/HPRD) [PMID 16169070]; PAGE4 (BioGRID) [PMID 32698014]; PAK4 (IntAct) [PMID 29100370]; PAN2 (BioGRID) [PMID 23398456]; PC (BioGRID) [PMID 26344197]; PCBP1 (BioGRID) [PMID 27684187, 35102251]; PCDH7 (BioGRID) [PMID 36762613]; PCGF6 (IntAct/BioGRID) [PMID 27705803]; PDCD5 (DIP/BioGRID) [PMID 21572988, 35271311].
CCT3 interacts with PDCL (IntAct/BioGRID) [PMID 28514442, 32296183, 33961781]; PDCL3 (IntAct/BioGRID) [PMID 26344197, 28514442, 33961781, 35271311]; PDK1 (IntAct/BioGRID) [PMID 32707033]; PDK3 (IntAct/BioGRID) [PMID 26496610, 32707033]; PDK4 (IntAct/BioGRID) [PMID 32707033]; PEX14 (BioGRID) [PMID 21525035]; PEX7 (IntAct/BioGRID) [PMID 26186194, 28514442, 33961781]; PFDN2 (BioGRID) [PMID 24981860]; PFDN4 (BioGRID) [PMID 24981860]; PFDN5 (DIP/BioGRID) [PMID 21572988, 24981860]; PGAM4 (BioGRID) [PMID 33961781]; PHB1 (BioGRID) [PMID 27025967]; PHGDH (IntAct) [PMID 28877994]; PHOSPHO1 (IntAct/BioGRID) [PMID 28330616]; PI4K2B (IntAct/BioGRID) [PMID 30833792]; PIH1D1 (BioGRID) [PMID 28515276]; PIK3R4 (IntAct/BioGRID) [PMID 32707033]; PINK1 (BioGRID) [PMID 31300519]; PKDCC (IntAct/BioGRID) [PMID 32707033]; PLAC8L1 (BioGRID) [PMID 33961781]; PLEKHA4 (BioGRID) [PMID 31091453]; PLEKHA7 (IntAct) [PMID 28877994]; PLS3 (BioGRID) [PMID 35831314]; PNPLA1 (BioGRID) [PMID 26186194, 33961781]; PNPLA5 (IntAct/BioGRID) [PMID 28514442, 33961781].
CCT3 interacts with POC1A (IntAct/BioGRID) [PMID 26186194, 26638075, 28514442]; POC1B (IntAct/BioGRID) [PMID 28514442, 33961781]; POLD1 (BioGRID) [PMID 27684187]; POLR1C (IntAct/BioGRID) [PMID 32296183]; POLR2C (BioGRID) [PMID 34079125]; PPARG (BioGRID) [PMID 30699358]; PPM1J (IntAct/BioGRID) [PMID 27880917]; PPP1R15A (IntAct) [PMID 29109149]; PPP2CA (IntAct/BioGRID) [PMID 18782753, 19156129, 26496610, 35271311]; PPP2CB (IntAct/BioGRID) [PMID 18782753, 19156129, 26496610, 35271311]; PPP2R2A (BioGRID) [PMID 19156129]; PPP2R2B (IntAct/BioGRID) [PMID 19156129, 28330616]; PPP2R2C (IntAct/BioGRID) [PMID 18782753, 19156129, 26186194, 28330616, 28514442, 33961781]; PPP2R2D (IntAct/BioGRID) [PMID 19156129, 28330616]; PPP4C (IntAct/BioGRID) [PMID 16085932, 18715871, 19156129, 26496610, 33961781]; PPP4R2 (BioGRID) [PMID 22863883]; PPP6C (IntAct/BioGRID) [PMID 28330616]; PPT1 (BioGRID) [PMID 26217791]; PRC1 (BioGRID) [PMID 31586073]; PRDX2 (BioGRID) [PMID 33961781]; PRKACG (IntAct/BioGRID) [PMID 32707033]; PRKAG3 (IntAct/BioGRID) [PMID 32707033]; PRKAR1A (BioGRID) [PMID 35831314]; PRKDC (IntAct) [PMID 19047373]; PRKN (IntAct/BioGRID) [PMID 24244333, 25959826, 32929329, 35256949, 35509820].
CCT3 interacts with PRMT1 (BioGRID) [PMID 34728620]; PRPF4 (IntAct/BioGRID) [PMID 26496610]; PRPF8 (BioGRID) [PMID 28515276]; PSMA2 (BioGRID) [PMID 19193609]; PSMA3 (BioGRID) [PMID 22079093, 30009671]; PSMA4 (BioGRID) [PMID 35831314]; PSMA5 (BioGRID) [PMID 22939629]; PSMA6 (BioGRID) [PMID 22939629]; PSMB8 (BioGRID) [PMID 33961781]; PSMC2 (BioGRID) [PMID 26344197]; PSMD14 (BioGRID) [PMID 30745168, 35530310]; PTEN (BioGRID) [PMID 31685992]; PTK6 (IntAct/BioGRID) [PMID 25852190, 31980649]; PTPA (IntAct/BioGRID) [PMID 19156129]; PTPRR (IntAct/BioGRID) [PMID 31980649]; QKI (BioGRID) [PMID 25852190]; RAD21 (BioGRID) [PMID 22145905]; RAD50 (BioGRID) [PMID 35831314]; RAF1 (BIND/IntAct/BioGRID/HPRD) [PMID 12620389, 31980649, 37045861]; RAP2C (IntAct/BioGRID) [PMID 28514442, 33961781]; RBM3 (BioGRID) [PMID 26472337]; RBM39 (BioGRID) [PMID 28302793]; RC3H2 (BioGRID) [PMID 30209976]; RCC2 (BioGRID) [PMID 35831314]; RDH8 (BioGRID) [PMID 33961781].
CCT3 interacts with RDX (BioGRID) [PMID 35831314]; RECQL4 (BioGRID) [PMID 29229926]; RFWD3 (IntAct/BioGRID) [PMID 26496610]; RIN3 (IntAct/BioGRID) [PMID 32552912]; RIOK1 (BioGRID) [PMID 21081503]; RIPK4 (IntAct/BioGRID) [PMID 26972000]; RNF123 (BioGRID) [PMID 29676528]; RNF181 (BioGRID) [PMID 29511261]; RNF2 (BioGRID) [PMID 24457600]; RNF31 (BioGRID) [PMID 27545878]; RPE65 (IntAct/BioGRID) [PMID 28514442]; RPN1 (IntAct/BioGRID) [PMID 26344197, 28877994]; RPRD1B (IntAct/BioGRID) [PMID 28877994, 35831314]; RPS4Y1 (BioGRID) [PMID 33961781]; RPS6KB2 (BioGRID) [PMID 25324306]; RPSA (IntAct) [PMID 28877994]; RPTOR (BioGRID) [PMID 25940091]; RRBP1 (IntAct) [PMID 28877994]; RSPRY1 (IntAct) [PMID 28877994]; RUFY1 (BioGRID) [PMID 36282215]; SAFB (IntAct) [PMID 28877994]; SAMM50 (BioGRID) [PMID 32877691]; SAR1B (BioGRID) [PMID 35844135]; SDC4 (IntAct) [PMID 28877994]; SEC13 (IntAct) [PMID 28877994].
CCT3 interacts with SEC23A (IntAct) [PMID 28877994]; SEC23B (IntAct) [PMID 28877994]; SEC24C (IntAct) [PMID 28877994]; SEC31B (IntAct/BioGRID) [PMID 26186194, 28514442, 33961781]; SEH1L (IntAct/BioGRID) [PMID 26496610, 28877994]; SEMA7A (IntAct) [PMID 28877994]; SEPHS1 (IntAct) [PMID 28877994]; SEPTIN12 (BioGRID) [PMID 33961781]; SEPTIN2 (IntAct) [PMID 28877994]; SEPTIN7 (IntAct) [PMID 28877994]; SERPINH1 (IntAct) [PMID 28877994]; SET (IntAct) [PMID 28877994]; SETD1A (IntAct) [PMID 28877994]; SF1 (IntAct) [PMID 28877994]; SFPQ (IntAct) [PMID 28877994]; SGF29 (IntAct) [PMID 28877994]; SGK2 (IntAct/BioGRID) [PMID 25852190]; SGTA (IntAct) [PMID 28877994]; SH3BP4 (IntAct/BioGRID) [PMID 18654987]; SH3GL1 (IntAct) [PMID 28877994]; SH3KBP1 (IntAct) [PMID 28877994]; SHANK3 (IntAct/BioGRID) [PMID 21653829]; SHKBP1 (IntAct) [PMID 28877994]; SHMT2 (BioGRID) [PMID 31536960]; SIK3 (IntAct/BioGRID) [PMID 32707033].
CCT3 interacts with SIPA1L3 (IntAct) [PMID 28877994]; SIRT7 (BioGRID) [PMID 22586326]; SKI (BioGRID) [PMID 25670202]; SKIC8 (BioGRID) [PMID 33961781]; SKP1 (DIP) [PMID 21572988]; SLBP (IntAct) [PMID 28877994]; SLC25A1 (BioGRID) [PMID 27684187]; SLC25A3 (BioGRID) [PMID 26344197]; SLFN11 (BioGRID) [PMID 33863777]; SMAP2 (BioGRID) [PMID 29395067]; SMN1 (IntAct) [PMID 28877994]; SMN2 (IntAct) [PMID 28877994]; SMOX (IntAct/BioGRID) [PMID 28514442, 33961781]; SMTN (IntAct) [PMID 28877994]; SNAI1 (BioGRID) [PMID 29331416]; SNRNP70 (IntAct) [PMID 28877994]; SNW1 (IntAct/BioGRID) [PMID 20467437, 28877994]; SNX9 (IntAct) [PMID 28877994]; SOCS1 (IntAct/BioGRID) [PMID 31980649]; SORBS1 (IntAct) [PMID 28877994]; SORBS2 (IntAct) [PMID 28877994]; SOX2 (BioGRID) [PMID 21280222, 34732716]; SPDL1 (BioGRID) [PMID 30258100]; SPINT1 (IntAct) [PMID 28877994]; SPINT3 (HPRD) [PMID 11532003].
CCT3 interacts with SPRTN (BioGRID) [PMID 33567341]; SPTAN1 (IntAct) [PMID 28877994]; SPTBN1 (IntAct) [PMID 28877994]; SQSTM1 (IntAct/BioGRID) [PMID 28877994, 33545068]; SRC (IntAct) [PMID 28877994]; SRRM2 (IntAct) [PMID 28877994]; SRRT (IntAct) [PMID 28877994]; SRSF10 (BioGRID) [PMID 34316707]; SSR1 (IntAct) [PMID 28877994]; STAT3 (IntAct/DIP) [PMID 24756126]; STAU1 (BioGRID) [PMID 30948266]; STIP1 (BioGRID) [PMID 33239621]; STK24 (IntAct/BioGRID) [PMID 18782753]; STK32A (IntAct/BioGRID) [PMID 32707033]; STK4 (IntAct) [PMID 23386615]; STOM (BioGRID) [PMID 26344197]; STOML2 (IntAct) [PMID 28877994]; STON2 (IntAct) [PMID 28877994]; STRADA (IntAct/BioGRID) [PMID 32707033]; STRADB (IntAct/BioGRID) [PMID 28514442, 32707033]; STRN (IntAct/BioGRID) [PMID 18782753, 24366813, 26496610]; STRN3 (IntAct/BioGRID) [PMID 18782753, 24366813, 26496610]; STRN4 (IntAct) [PMID 18782753]; SUCLG2 (BioGRID) [PMID 26344197]; SUMF2 (BioGRID) [PMID 33961781].
CCT3 interacts with SUMO2 (BioGRID) [PMID 32786267]; SUV39H1 (IntAct/BioGRID) [PMID 27705803]; SUV39H2 (IntAct/BioGRID) [PMID 27705803]; SUZ12 (BioGRID) [PMID 24457600, 27634302]; TAF1C (BioGRID) [PMID 33961781]; TATDN1 (BioGRID) [PMID 33961781]; TBK1 (IntAct) [PMID 14743216]; TBL1Y (IntAct/BioGRID) [PMID 28514442, 33961781]; TCP1 (IntAct/DIP/BioGRID/HPRD) [PMID 7953530, 11532003, 16085932, 19047373, 20080638, 22863883 and 6 more]; TFCP2 (BioGRID) [PMID 31501420]; THOC3 (IntAct/BioGRID) [PMID 28514442, 33961781]; TLE2 (IntAct/BioGRID) [PMID 24981860, 33961781, 37689310]; TMEM132E-DT (BioGRID) [PMID 26186194]; TMEM41B (BioGRID) [PMID 30352685]; TMPO (BioGRID) [PMID 28902428]; TNIP2 (BioGRID) [PMID 27609421]; TNK2 (IntAct/BioGRID) [PMID 31980649]; TP53 (IntAct/BioGRID) [PMID 22653443, 23443559, 25144556, 35140242]; TRAF3IP3 (IntAct) [PMID 18782753]; TRIB3 (IntAct/BioGRID) [PMID 32707033]; TRIM14 (BioGRID) [PMID 29053956]; TRIM25 (BioGRID) [PMID 29117863]; TRIM28 (BioGRID) [PMID 22863883, 29955894]; TRIM67 (BioGRID) [PMID 36215168]; TRIM68 (BioGRID) [PMID 33961781].
CCT3 interacts with TRIP13 (DIP) [PMID 21572988]; TSSK3 (IntAct/BioGRID) [PMID 32707033]; TSSK6 (IntAct/BioGRID) [PMID 25852190, 32707033]; TTC27 (BioGRID) [PMID 26472760]; TTC8 (DIP) [PMID 20080638]; TTLL3 (IntAct/BioGRID) [PMID 26186194, 28514442, 33961781]; TTLL9 (IntAct/BioGRID) [PMID 28514442, 33961781]; TUBA1A (IntAct/BioGRID) [PMID 27291054, 29568061, 34079125]; TUBA1B (IntAct/BioGRID/HPRD) [PMID 11532003, 28514442, 33961781, 35271311]; TUBA1C (IntAct/BioGRID) [PMID 26496610]; TUBA3C (IntAct/BioGRID) [PMID 26186194, 28514442, 33961781]; TUBA3D (IntAct) [PMID 28514442]; TUBA3E (BioGRID) [PMID 26186194]; TUBA4A (BioGRID) [PMID 33961781, 34079125]; TUBAL3 (IntAct/BioGRID) [PMID 26186194, 28514442, 33961781]; TUBB (HPRD) [PMID 11532003]; TUBB1 (BioGRID) [PMID 33961781]; TUBB2B (IntAct/BioGRID) [PMID 26186194, 28514442, 33961781]; TUBB3 (IntAct) [PMID 27291054]; TUBB4A (BioGRID) [PMID 33961781]; TUBB4B (BioGRID) [PMID 35271311]; TUBB6 (BioGRID) [PMID 33961781]; TUBB8 (BioGRID) [PMID 33961781]; TUBD1 (IntAct/BioGRID) [PMID 28514442, 33961781]; TUBG1 (IntAct/BioGRID) [PMID 23443559, 26496610, 29568061].
CCT3 interacts with TUBG2 (IntAct/BioGRID) [PMID 28514442, 33961781]; TXNDC9 (IntAct/BioGRID) [PMID 26186194, 28514442, 33961781]; TYK2 (IntAct/BioGRID) [PMID 25852190]; UBASH3B (BioGRID) [PMID 19380743]; UBC (BioGRID) [PMID 16196087, 17550899]; UBE2M (BioGRID) [PMID 28581483]; UBE2Z (IntAct/BioGRID) [PMID 32296183]; UBQLN2 (BioGRID) [PMID 30442662]; UCHL3 (BioGRID) [PMID 30559450]; UFL1 (BioGRID) [PMID 32807901]; ULK3 (IntAct/BioGRID) [PMID 32707033]; UQCRC2 (BioGRID) [PMID 26344197]; USP10 (BioGRID) [PMID 32382008]; USP11 (BioGRID) [PMID 33567341]; UTP18 (IntAct/BioGRID) [PMID 28514442]; VAC14 (BioGRID) [PMID 35831314]; VARS1 (BioGRID) [PMID 22863883]; VAV2 (IntAct/BioGRID) [PMID 18654987]; VBP1 (DIP/BioGRID) [PMID 21572988, 24981860]; VCAM1 (IntAct/BioGRID) [PMID 19738201, 22623428]; VCP (BioGRID) [PMID 23383273, 35562734]; VHL (BioGRID/HPRD) [PMID 10635329, 11865071, 21942715, 33137104]; VIRMA (BioGRID) [PMID 29507755]; WARS1 (BioGRID) [PMID 26344197]; WDR37 (IntAct/BioGRID) [PMID 26186194, 28514442].
CCT3 interacts with WDR46 (BioGRID) [PMID 28514442]; WDR5 (IntAct/BioGRID) [PMID 27705803, 33022573]; WDR55 (BioGRID) [PMID 35271311]; WDR5B (IntAct/BioGRID) [PMID 28514442, 33961781]; WDR70 (IntAct/BioGRID) [PMID 28514442, 33961781]; WDR74 (BioGRID) [PMID 33961781]; WDR76 (BioGRID) [PMID 25817432, 31353912]; WDR77 (IntAct/BioGRID) [PMID 28514442, 28977470, 33961781]; WDR82 (BioGRID) [PMID 20516061]; WDR83 (IntAct/BioGRID) [PMID 26186194, 28514442, 33961781]; WDR86 (IntAct/BioGRID) [PMID 28514442, 33961781]; WDR89 (BioGRID) [PMID 33961781]; WDTC1 (IntAct/BioGRID) [PMID 28514442, 33961781]; WIPI2 (BioGRID) [PMID 30340022]; WRAP53 (IntAct/BioGRID) [PMID 25467444, 26496610, 33961781]; WWP2 (BioGRID) [PMID 31048545]; XRCC3 (IntAct/BioGRID) [PMID 26496610]; XRCC6 (BIND/IntAct/BioGRID/HPRD) [PMID 15383276]; YAP1 (BioGRID) [PMID 31501420]; YES1 (IntAct/BioGRID) [PMID 31980649]; YWHAZ (IntAct) [PMID 15161933]; ZBTB18 (IntAct/BioGRID) [PMID 35800763, 36414381]; ZBTB38 (BioGRID) [PMID 29490077]; ZC3H18 (BioGRID) [PMID 29298432]; ZC3H7A (BioGRID) [PMID 30995489].
CCT3 interacts with ZFYVE27 (IntAct) [PMID 19289470]; ZNF598 (BioGRID) [PMID 28685749]; ZNF746 (BioGRID) [PMID 25315684]; ZNRD2 (IntAct/BioGRID/HPRD) [PMID 16189514, 32296183]; ZRANB1 (BioGRID) [PMID 35944360].
CCT3 is in a complex with BBS10 (CORUM) [PMID 20080638]; BBS12 (CORUM) [PMID 20080638]; BBS7 (CORUM) [PMID 20080638]; CCT2 (IntAct/CORUM) [PMID 9250675, 14681455, 20080638, 22133715, 25936650]; CCT4 (IntAct/CORUM) [PMID 9250675, 14681455, 20080638, 22133715, 25936650]; CCT5 (IntAct/CORUM) [PMID 9250675, 14681455, 20080638, 22133715, 25936650]; CCT6A (IntAct/CORUM) [PMID 9250675, 14681455, 22133715, 25936650]; CCT7 (IntAct/CORUM) [PMID 9250675, 14681455, 22133715, 25936650]; CCT8 (IntAct/CORUM) [PMID 9250675, 14681455, 20080638, 22133715, 25936650]; MKKS (CORUM) [PMID 20080638]; TCP1 (IntAct/CORUM) [PMID 9250675, 14681455, 20080638, 22133715, 25936650].